# transmembrane receptor protein tyrosine kinase activator activity (GO:0030297)

Organism: Mus musculus
Source: miEAA, GO Annotations indirect mature

microRNAs (47):
- mmu-miR-1187
- mmu-miR-1198-5p
- mmu-miR-122-5p
- mmu-miR-125b-5p
- mmu-miR-129-5p
- mmu-miR-133a-3p
- mmu-miR-141-3p
- mmu-miR-15a-5p
- mmu-miR-18a-5p
- mmu-miR-1a-3p
- mmu-miR-200a-3p
- mmu-miR-24-3p
- mmu-miR-29a-3p
- mmu-miR-29b-3p
- mmu-miR-3065-5p
- mmu-miR-3088-3p
- mmu-miR-3090-5p
- mmu-miR-30a-5p
- mmu-miR-30c-5p
- mmu-miR-329-3p
- mmu-miR-346-3p
- mmu-miR-362-3p
- mmu-miR-362-5p
- mmu-miR-425-5p
- mmu-miR-433-3p
- mmu-miR-448-3p
- mmu-miR-466a-5p
- mmu-miR-466d-5p
- mmu-miR-466e-5p
- mmu-miR-466h-5p
- mmu-miR-466i-3p
- mmu-miR-466i-5p
- mmu-miR-466j
- mmu-miR-466k
- mmu-miR-466l-5p
- mmu-miR-466m-5p
- mmu-miR-466n-5p
- mmu-miR-466p-5p
- mmu-miR-494-3p
- mmu-miR-5101
- mmu-miR-511-3p
- mmu-miR-615-5p
- mmu-miR-669i
- mmu-miR-669j
- mmu-miR-669m-5p
- mmu-miR-9-5p
- mmu-miR-96-3p
